Organism: Homo sapiens
Source: Enrichr library Enrichr Users Contributed Lists 2020
Set type: gene lists contributed by users
Resource: https://maayanlab.cloud/Enrichr

Genes (63):
A4GALT, AHNAK2, ALDH1A1, ALDH3A1, ANXA1, APOL1, APOL2, ATP10B, ATP12A, CA12, CEACAM1, CEACAM5, CEACAM6, CEACAM7, CKB, CSTA, DUOX2, FGFBP1, FGFR3, GALNT5, GCNT3, GJB2, GPC1, HSD11B2, IGFBP2,
IL1RN, KRT13, KRT4, KRT5, KRT6A, KRT6B, KRT6C, LYPD2, LYPD3, MALL, MUC16, MYH14, NBEAL2, NDRG1, NMB, PITX1, PSG1, PSG3, PSG4, PSG6, PSG7, PSG8, PSG9, SERPINB2, SGK1,
SLC6A8, SPINK5, SPRR1B, SPRR2A, SPRR2B, SPRR2D, SPRR2E, SPRR2F, SPRR2G, SPRR3, TRIM29, UPK1B, ZNF185

Gene list: secretroy cells control Vs COPD
